# TG(14:0/22:4(7Z,10Z,13Z,16Z)/20:5(5Z,8Z,11Z,14Z,17Z))

Organism: Homo sapiens
Source: Harmonizome dataset HMDB Metabolites of Enzymes
Set type: metabolite
Association: protein-metabolite associations by manual literature curation
Measurement: association by literature curation

Genes (34):
- CPT2 (carnitine palmitoyltransferase 2)
- MTTP (microsomal triglyceride transfer protein)
- APOB (apolipoprotein B)
- CPT1B (carnitine palmitoyltransferase 1B)
- PNPLA3 (patatin like domain 3, 1-acylglycerol-3-phosphate O-acyltransferase)
- CEL (carboxyl ester lipase)
- SLC27A1 (solute carrier family 27 member 1)
- CPT1A (carnitine palmitoyltransferase 1A)
- LIPC (lipase C, hepatic type)
- APOA5 (apolipoprotein A5)
- CES1 (carboxylesterase 1)
- CETP (cholesteryl ester transfer protein)
- PNPLA4 (patatin like domain 4, phospholipase and triacylglycerol lipase)
- MOGAT2 (monoacylglycerol O-acyltransferase 2)
- APOA1 (apolipoprotein A1)
- LIPG (lipase G, endothelial type)
- CD36 (CD36 molecule (CD36 blood group))
- MOGAT3 (monoacylglycerol O-acyltransferase 3)
- APOC3 (apolipoprotein C3)
- LIPE (lipase E, hormone sensitive type)
- MOGAT1 (monoacylglycerol O-acyltransferase 1)
- PLB1 (phospholipase B1)
- MGLL (monoglyceride lipase)
- DGAT2 (diacylglycerol O-acyltransferase 2)
- DGAT1 (diacylglycerol O-acyltransferase 1)
- APOA4 (apolipoprotein A4)
- P4HB (prolyl 4-hydroxylase subunit beta)
- PNLIPRP1 (pancreatic lipase related protein 1)
- LPL (lipoprotein lipase)
- LIPF (lipase F, gastric type)
- PNLIPRP2 (pancreatic lipase related protein 2 (gene/pseudogene))
- PNLIP (pancreatic lipase)
- APOE (apolipoprotein E)
- LIPA (lipase A, lysosomal acid type)

Link: http://www.hmdb.ca/metabolites/HMDB42717
